GO term: snRNP binding
Species: Candida albicans SC5314
Database: Gene Ontology annotations
Description: Binding to a small nuclear ribonucleoprotein particle.
Identifier: GO:0070990
Parent terms: is a ribonucleoprotein complex binding
Aspect: molecular function
Evidence codes: IBA biological aspect of ancestor

Genes annotated directly (1):
- SMB1: enables, IBA
